Relations of Homo sapiens PRR22 in MSigDB transcription factor motif sets, through Pathway Commons

PRR22 has its expression controlled by FOXA1.